Cardiac fibroma
Homo sapiens, Human Phenotype Ontology gene annotations

A fibroma of the heart.

Identifier: HP:0010617
Parent terms: is a Fibroma; is a Neoplasm of the heart

Genes with this phenotype in their diseases (3):
- PTCH1 (patched 1): Monosomy 9q22.3 syndrome (ORPHA:77301, very frequent); Gorlin syndrome (ORPHA:377, very rare); basal cell nevus syndrome 1 (OMIM:109400)
- PTCH2 (patched 2): Gorlin syndrome (ORPHA:377, very rare)
- SUFU (SUFU negative regulator of hedgehog signaling): Gorlin syndrome (ORPHA:377, very rare)
